Curated Gene Ontology annotations of one organism
Evidence codes: EXP inferred from experiment

extracellular region (cellular component, GO:0005576)
- P85504 (Omega-theraphotoxin-Ba1b): located in, EXP PMID:19374957
- P85497 (Omega-theraphotoxin-Ba1a): located in, EXP PMID:19374957

Organism: Brachypelma ruhnaui
